MAGEA9B (Homo sapiens): relations recorded in curated interaction databases

MAGEA9B interacts with ADSL (BioGRID) [PMID 33961781]; ALAS1 (BioGRID) [PMID 33961781]; APPL1 (IntAct/BioGRID) [PMID 25416956, 31515488, 33961781]; ARHGAP17 (BioGRID) [PMID 33961781]; ASH1L (BioGRID) [PMID 33961781]; ASPM (BioGRID) [PMID 33961781]; ATAD3B (BioGRID) [PMID 33961781]; ATAD5 (BioGRID) [PMID 33961781]; ATP23 (BioGRID) [PMID 33961781]; ATP5F1C (BioGRID) [PMID 33961781]; AURKB (BioGRID) [PMID 33961781]; BRCA2 (BioGRID) [PMID 33961781]; BRIP1 (BioGRID) [PMID 33961781]; BTAF1 (BioGRID) [PMID 33961781]; CAMK2B (BioGRID) [PMID 33961781]; CAMK2D (BioGRID) [PMID 33961781]; CAMK2G (BioGRID) [PMID 33961781]; CAMSAP3 (BioGRID) [PMID 33961781]; CCDC12 (BioGRID) [PMID 33961781]; CCDC14 (BioGRID) [PMID 33961781]; CCDC91 (BioGRID) [PMID 33961781]; CCNL2 (BioGRID) [PMID 33961781]; CCP110 (BioGRID) [PMID 33961781]; CDC45 (BioGRID) [PMID 33961781]; CENPH (BioGRID) [PMID 33961781].
MAGEA9B interacts with CEP89 (BioGRID) [PMID 33961781]; CEP95 (BioGRID) [PMID 33961781]; CIBAR1 (BioGRID) [PMID 33961781]; CLINT1 (BioGRID) [PMID 33961781]; CMSS1 (BioGRID) [PMID 33961781]; CNOT1 (BioGRID) [PMID 33961781]; CNOT10 (BioGRID) [PMID 33961781]; CNOT11 (BioGRID) [PMID 33961781]; CNOT2 (BioGRID) [PMID 33961781]; CNOT3 (BioGRID) [PMID 33961781]; CNOT6 (BioGRID) [PMID 33961781]; CNOT6L (BioGRID) [PMID 33961781]; CNOT7 (BioGRID) [PMID 33961781]; CNOT8 (BioGRID) [PMID 33961781]; CNOT9 (BioGRID) [PMID 33961781]; CNST (BioGRID) [PMID 33961781]; COMMD10 (BioGRID) [PMID 33961781]; CRAMP1 (BioGRID) [PMID 33961781]; CRH (BioGRID) [PMID 33961781]; CTR9 (BioGRID) [PMID 33961781]; CTTNBP2NL (BioGRID) [PMID 33961781]; DDX24 (BioGRID) [PMID 33961781]; DHRS4 (BioGRID) [PMID 33961781]; DYNC2LI1 (BioGRID) [PMID 33961781]; E2F5 (BioGRID) [PMID 33961781].
MAGEA9B interacts with EAPP (BioGRID) [PMID 33961781]; EGLN1 (BioGRID) [PMID 19147576]; EIF2AK4 (BioGRID) [PMID 33961781]; ELP3 (BioGRID) [PMID 33961781]; EXOC3 (BioGRID) [PMID 33961781]; FAM161A (BioGRID) [PMID 33961781]; FAM32A (BioGRID) [PMID 33961781]; FAM91A1 (BioGRID) [PMID 33961781]; FHL2 (BioGRID) [PMID 33961781]; GATB (BioGRID) [PMID 33961781]; GCFC2 (BioGRID) [PMID 33961781]; GNL3L (BioGRID) [PMID 33961781]; GRIPAP1 (BioGRID) [PMID 33961781]; GTPBP6 (BioGRID) [PMID 33961781]; GUF1 (BioGRID) [PMID 33961781]; HAUS3 (BioGRID) [PMID 33961781]; HAUS5 (BioGRID) [PMID 33961781]; HAUS6 (BioGRID) [PMID 33961781]; HAUS7 (BioGRID) [PMID 33961781]; HAUS8 (BioGRID) [PMID 33961781]; HELLS (BioGRID) [PMID 33961781]; HELZ2 (BioGRID) [PMID 33961781]; HERC2 (BioGRID) [PMID 33961781]; HIF1AN (BioGRID) [PMID 33961781]; HJURP (BioGRID) [PMID 33961781].
MAGEA9B interacts with HNF1A (BIND) [PMID 14988562]; IFFO1 (BioGRID) [PMID 33961781]; IFFO2 (BioGRID) [PMID 33961781]; IQGAP2 (BioGRID) [PMID 33961781]; IQSEC1 (BioGRID) [PMID 33961781]; ITPR1 (BioGRID) [PMID 33961781]; ITPR2 (BioGRID) [PMID 33961781]; ITPR3 (BioGRID) [PMID 33961781]; ITPRID2 (BioGRID) [PMID 33961781]; JPH1 (BioGRID) [PMID 33961781]; KAT2A (BioGRID) [PMID 33961781]; KIF14 (BioGRID) [PMID 33961781]; KIF2C (BioGRID) [PMID 33961781]; KIF3A (BioGRID) [PMID 33961781]; LDOC1 (BioGRID) [PMID 33961781]; LIN7A (BioGRID) [PMID 33961781]; MAGEA1 (IntAct/BioGRID) [PMID 26186194, 28514442, 33961781]; MAGEA10 (IntAct/BioGRID) [PMID 26186194, 28514442, 33961781]; MAGEA4 (IntAct/BioGRID) [PMID 26186194, 28514442, 33961781]; MCM10 (BioGRID) [PMID 33961781]; MED19 (BioGRID) [PMID 33961781]; MEIS1 (BioGRID) [PMID 33961781]; MEIS2 (BioGRID) [PMID 33961781]; MIGA1 (BioGRID) [PMID 33961781]; MIGA2 (BioGRID) [PMID 33961781].
MAGEA9B interacts with MLF1 (BioGRID) [PMID 33961781]; MPP2 (BioGRID) [PMID 33961781]; MRPL16 (BioGRID) [PMID 33961781]; MRPL51 (BioGRID) [PMID 33961781]; MTERF3 (BioGRID) [PMID 33961781]; MTFR1 (BioGRID) [PMID 33961781]; MTO1 (BioGRID) [PMID 33961781]; MYO9A (BioGRID) [PMID 33961781]; MYO9B (BioGRID) [PMID 33961781]; NARS1 (BioGRID) [PMID 33961781]; NCAPD3 (BioGRID) [PMID 33961781]; NEURL4 (BioGRID) [PMID 33961781]; NFXL1 (BioGRID) [PMID 33961781]; NHSL1 (BioGRID) [PMID 33961781]; NSA2 (IntAct/BioGRID) [PMID 26186194, 28514442, 33961781]; NSUN4 (BioGRID) [PMID 33961781]; OFD1 (BioGRID) [PMID 33961781]; PALS2 (BioGRID) [PMID 33961781]; PDCD11 (BioGRID) [PMID 33961781]; PEX14 (BioGRID) [PMID 33961781]; PEX5 (BioGRID) [PMID 33961781]; PI4K2B (BioGRID) [PMID 33961781]; PIK3C2A (BioGRID) [PMID 33961781]; PLCD3 (BioGRID) [PMID 33961781]; PLD1 (BioGRID) [PMID 33961781].
MAGEA9B interacts with PLD2 (BioGRID) [PMID 33961781]; POLQ (BioGRID) [PMID 33961781]; POLR3B (BioGRID) [PMID 33961781]; PPFIA1 (BioGRID) [PMID 33961781]; PPP1R13L (BioGRID) [PMID 33961781]; PRC1 (BioGRID) [PMID 33961781]; PRIM1 (BioGRID) [PMID 33961781]; PRPF6 (BioGRID) [PMID 33961781]; PSMC2 (BioGRID) [PMID 33961781]; PTK2 (BioGRID) [PMID 33961781]; RAD17 (BioGRID) [PMID 33961781]; RAPGEF2 (BioGRID) [PMID 33961781]; RAPGEF6 (BioGRID) [PMID 33961781]; RARS2 (BioGRID) [PMID 33961781]; RC3H2 (BioGRID) [PMID 33961781]; RECQL4 (BioGRID) [PMID 33961781]; REPS2 (BioGRID) [PMID 33961781]; REXO5 (BioGRID) [PMID 33961781]; RFC3 (BioGRID) [PMID 33961781]; RNF40 (BioGRID) [PMID 33961781]; RTF1 (BioGRID) [PMID 33961781]; SALL1 (BioGRID) [PMID 33961781]; SALL2 (BioGRID) [PMID 33961781]; SALL3 (BioGRID) [PMID 33961781]; SAMD9 (BioGRID) [PMID 33961781].
MAGEA9B interacts with SAP30BP (BioGRID) [PMID 33961781]; SARS1 (BioGRID) [PMID 33961781]; SATB1 (BioGRID) [PMID 33961781]; SATB2 (BioGRID) [PMID 33961781]; SENP5 (BioGRID) [PMID 33961781]; SH3BP1 (BioGRID) [PMID 33961781]; SHPRH (BioGRID) [PMID 33961781]; SLC25A24 (BioGRID) [PMID 33961781]; SMC1A (BioGRID) [PMID 33961781]; SMCR8 (BioGRID) [PMID 33961781]; SMG8 (BioGRID) [PMID 33961781]; SPATS2 (BioGRID) [PMID 33961781]; SPDL1 (BioGRID) [PMID 33961781]; SREK1 (BioGRID) [PMID 33961781]; STIL (BioGRID) [PMID 33961781]; STX6 (BioGRID) [PMID 33961781]; STXBP1 (BioGRID) [PMID 33961781]; SUGP1 (BioGRID) [PMID 33961781]; SUGP2 (BioGRID) [PMID 33961781]; SUZ12 (BioGRID) [PMID 33961781]; SYNJ1 (BioGRID) [PMID 33961781]; TAF1 (BioGRID) [PMID 33961781]; TAF10 (BioGRID) [PMID 33961781]; TAF11 (BioGRID) [PMID 33961781]; TAF12 (BioGRID) [PMID 33961781].
MAGEA9B interacts with TAF2 (BioGRID) [PMID 33961781]; TAF3 (BioGRID) [PMID 33961781]; TAF4 (BioGRID) [PMID 33961781]; TAF5 (BioGRID) [PMID 33961781]; TAF6 (BioGRID) [PMID 33961781]; TAF7 (BioGRID) [PMID 33961781]; TAF9 (BioGRID) [PMID 33961781]; TAF9B (BioGRID) [PMID 33961781]; TAOK1 (BioGRID) [PMID 33961781]; TAOK2 (BioGRID) [PMID 33961781]; TBP (BioGRID) [PMID 33961781]; TCEAL8 (BioGRID) [PMID 33961781]; TFDP1 (BioGRID) [PMID 33961781]; TNKS1BP1 (BioGRID) [PMID 33961781]; TOP2A (BioGRID) [PMID 33961781]; TRIM24 (BioGRID) [PMID 33961781]; TRIM28 (BioGRID) [PMID 33961781]; TRIM33 (BioGRID) [PMID 33961781]; TRIM67 (BioGRID) [PMID 36215168]; TRMT13 (BioGRID) [PMID 33961781]; TRMT1L (BioGRID) [PMID 33961781]; TRMT2A (BioGRID) [PMID 33961781]; TSSC4 (BioGRID) [PMID 33961781]; TTF2 (BioGRID) [PMID 33961781]; TXNDC9 (BioGRID) [PMID 33961781].
MAGEA9B interacts with TYW1 (BioGRID) [PMID 33961781]; UBE2Q1 (BioGRID) [PMID 33961781]; UBR3 (BioGRID) [PMID 33961781]; UNC13D (BioGRID) [PMID 33961781]; UTP18 (BioGRID) [PMID 33961781]; XRCC4 (BioGRID) [PMID 33961781]; YY1AP1 (BioGRID) [PMID 33961781]; ZDBF2 (BioGRID) [PMID 33961781]; ZFC3H1 (BioGRID) [PMID 33961781]; ZFHX4 (BioGRID) [PMID 33961781]; ZHX2 (BioGRID) [PMID 33961781]; ZNF195 (BioGRID) [PMID 33961781]; ZNF45 (BioGRID) [PMID 33961781]; ZNF611 (BioGRID) [PMID 33961781]; ZNF655 (BioGRID) [PMID 33961781].